Organism: Homo sapiens
Source: Harmonizome dataset DisGeNET Gene-Disease Associations
Set type: disease
Association: gene-disease associations curated from genetic association studies
Measurement: genetic association by data aggregation from genome-wide association and other genetic association studies

Genes (43):
MLLT10, BAP1, NF2, ZEB1, TFPI2, TNC, ALAD, CTNNB1, PRDM2, PRKCI, PCNA, HES1, SGSM3, RALBP1, NAB2, AHR, CDKN2A, MMRN1, HOXA9, SMO, CTLA4, NDRG2, DAB2, CLU, KLF4,
TERT, VIM, STAT6, MN1, HMGN5, PLG, TP53, CTSB, PTEN, AKT1, CTSL, CD274, CST3, HOXA6, MMP9, CSTB, PGR, ERBB2

Set: Malignant Meningioma
Link: https://www.disgenet.org/browser/0/1/0/C0259785
